Factor: CHD1L (chromodomain helicase DNA binding protein 1 like)
Species: Homo sapiens
Database: ChIP-Atlas target genes
Method: ChIP-seq peaks within 1 kb of the transcription start site, averaged over public experiments; at most 1,000 genes are listed

Genes ranked by mean peak score (5):
- PAH (phenylalanine hydroxylase)
- ASCL1 (achaete-scute family bHLH transcription factor 1)
- SOX2 (SRY-box transcription factor 2)
- MTRNR2L8 (MT-RNR2 like 8 (pseudogene))
- SNX16 (sorting nexin 16)
